substantia inominata
Mus musculus, Alliance of Genome Resources curated wild-type expression

Identifier: EMAPA:38331
Parent terms: part of subpallium
Aspect: anatomical structure

Genes expressed here (1):
- Dmrta2 (doublesex and mab-3 related transcription factor like family A2): (TS28, RNA in situ) PMID:41630050
